primary autosomal recessive microcephaly 14
Rattus norvegicus, Alliance of Genome Resources disease annotations

A primary autosomal recessive microcephaly that has material basis in homozygous or compound heterozygous mutation in the SASS6 gene on chromosome 1p21.

Identifier: DOID:0070279
Synonyms: MCPH14; SASS6-RELATED CONDITION
Parent terms: is a autosomal recessive primary microcephaly
Evidence codes: IEA electronic annotation

Associated genes (1):
- Sass6 (SAS-6 centriolar assembly protein): implicated via orthology, IEA based on SASS6 (Hsa)
